Set: EPHB3
Organism: Homo sapiens
Source: Harmonizome dataset KEA Substrates of Kinases
Set type: kinase
Association: substrate-kinase associations from low-throughput or high-throughput phosphoproteomics data
Measurement: association by data aggregation
EPH receptor B3. Ephrin receptors and their ligands, the ephrins, mediate numerous developmental processes, particularly in the nervous system. Based on their structures and sequence relationships, ephrins are divided into the ephrin-A (EFNA) class, which are anchored to the membrane by a glycosylphosphatidylinositol linkage, and the ephrin-B (EFNB) class, which are transmembrane proteins. The Eph family of receptors are divided into two groups based on the similarity of their extracellular domain sequences and their affinities for binding ephrin-A and ephrin-B ligands. Ephrin receptors make up the largest subgroup of the receptor tyrosine kinase (RTK) family. This gene encodes a receptor for ephrin-B family members. [provided by RefSeq, Mar 2010] (NCBI Entrez Gene Database, 2049)
Link: http://www.ncbi.nlm.nih.gov/gene/2049

Genes (1):
EPHB3
